Organism: Homo sapiens
Source: ChEA3 tissue library, lung
Content: genes co-expressed with the factor in samples of this tissue

Co-expressed genes (300):
CHST5, AC073055.2, RPGRIP1, CACNG2, GPR85, WNT3, FGF8, RNASEH2B, RP11-43P5.1, SYT14, ERCC4, PDGFA, MYOG, RP11-113I24.1, RP11-93O17.2, AHDC1, PAK3, AL513523.1, AL513523.2, TIAL1, DCUN1D3, TNFRSF13C, FGF18, OR5H1, BCDIN3D,
HMGN1P14, NLGN3, KIAA1210, GPATCH2, LRRC37A, SENP2, ZNF100, GRM3, RP11-354K4.1, EFR3B, FAM110B, CNKSR2, PRLHR, RP5-994D16.11, SULT1A1, C1DP3, MARVELD2, RALYL, TOX4, OR4A4P, ZNF652, PTGIR, RP11-54P19.1, RESP18, USP49,
ZNF578, AC073072.6, RP11-473P24.2, PDYN, CTSLP2, NMD3, CICP11, MTHFD2P1, CPEB1, FMR1, KCNJ3, SCUBE1, ABC9-43961700F1.1, MTHFD2P6, NEUROD1, KLLN, DAW1, FBXL17, FAM234B, OR4E1, KRTAP6-3, OR10J5, ABC7-42418200C9.1, ZNF333, ACVR2A,
ADH6, PGBD4, ACVR2B, CCNC, AGGF1P7, TIMM50, ANKS1B, RAD54L2, SLC30A7, TRIM41, ATP7A, GPR35, HAUS5, CNR2, PCDHB1, SDC3, REXO1L5P, CT47A12, CELF4, CICP20, KLF2P4, LRIT1, ASNSP3, CTD-2369P2.10, MON1B,
NTNG1, FADS3, TRPM4, RBMXL3, BAG4, OSBPL9P4, ASAP1, PPP1R26P4, RP11-614F17.1, MTND1P5, MYO9A, PTCD2P2, LLNLF-187D8.1, GRIN2A, TRIM45, ATP5F1A, MTND1P31, MIA2, ARID3A, GPLD1, AC083899.1, RP11-382F24.1, UBTFL9, SPATA31D5P, ZNF268,
TGM7, OSBPL6, OR1G1, USF1, FAM47B, RP11-334E6.2, DPP6, ICE2P2, RAD51C, ELAVL3, RP11-59E19.3, C10orf67, ZNF299P, PCNX2, DRD5P2, DR1, CTC-344H19.6, PPARA, ADNP, OR5B19P, ZNF546, RP11-60C6.3, SCGB1D1, ZNF70, TRIM72,
SRCIN1, RP11-535N6.2, CLDN17, MARVELD3, RP11-613E4.5, AC000362.1, RP11-707M1.9, CDKAL1, SLC4A1, RP11-314A15.3, PDE4DIPP1, SLC60A2P1, U2AF1L4, OR10D3, RAC1P8, ZNHIT1, RP11-321E2.8, SUZ12P1, ZSWIM1, PPM1N, VN1R96P, DPF3, AP000641.1, OR4A43P, AC018634.9,
OR2Y1, OR5M8, OR51S1, ZNF570, OR6C5P, AC068042.1, CICP18, RP11-321E2.2, OR5BR1P, CYCSP35, ATP1B2, CRYAA, CAMK2B, FAM47C, RP11-61D1.3, KANK1, MAPKAPK5P1, RP11-659P15.2, SLC9B1P2, ASNSP6, ENPP1, MMP26, FAF2P1, RP3-347M6.2, BAP1,
OR11H6, PCDH9, MRGPRX4, AC012075.1, PDE11A, DCLK3, ZNF285CP, RP11-451G4.2, RPSAP34, RP4-555N2.4, SLC2A4, AMMECR1, PRCP, MDGA2, GLRA2, CENPIP1, ANKRD26P2, EMX2, CH507-236L23.4, RP11-983G14.2, AMER3, VN1R70P, CTD-2564P9.3, RP11-603B13.1, FAM90A6P,
AC007115.3, AC079776.6, BTBD9, UGT2B26P, RP11-335L23.2, EXTL2P1, BSNDP4, RP11-810K23.10, MTCYBP29, AC063976.1, TRPC7, KRT125P, OR4C9P, OR5L2, RP3-492P14.2, PRSS58, IGHEP1, OR4A46P, AC006022.4, TTC39C, SPMIP7, RP11-775A1.2, OR52E6, RP11-589F4.2, KLHL30,
RP4-614C10.3, CTC-235G5.2, TRIM43CP, AC073135.2, RP13-977E11.1, AP001425.14, RP11-127H13.1, RAB42P1, VDAC1P8, EEF1DP8, SETP15, MTND5P23, MIOXP1, USP17L18, RSRC1, CADPS, RP11-59D5__B.3, SERAC1, PHB1P17, RP11-296C13.1, AC062016.3, SAPCD2P4, OR4C14P, ACTRT1, RP11-983G14.5,
CSHL1, POM121L8P, SSU72L2, MTND2P11, RP11-503N18.5, ST13P14, KBTBD7, AC138517.6, C7orf33, TACC1P1, OR4A18P, SLC25A48, RNF150, NHLRC2, KRTAP12-2, RP11-278L15.3, OR9L1P, THRB, NKX6-3, ACTL9, CICP13, OR11H4, MYCLP2, KRTAP4-6, RP3-468B3.4

Transcription factor: PAX5 (paired box 5)
